absent superior olivary complex nucleus
Mus musculus, Mouse Genome Informatics, Mammalian Phenotype annotations of single-gene genotypes

missing nucleus of neurons on the dorsal part of the lateral surface of the pons; it normally receives projection fibers from the cochlear nuclei and is prominently involved in spatial localization of sound

Identifier: MP:0000842
Synonyms: absent nucleus of superior olivary complex
Parent terms: is a abnormal pons morphology

Genes whose perturbation gives this phenotype (1):
- Hoxa1 (homeobox A1): Hoxa1<tm1Mrc>/Hoxa1<tm1Mrc> PMID:1346922
